microRNA: gga-miR-1740-5p
Species: Gallus gallus
Database: miRDB v6.0
Method: targets predicted by MirTarget, scored from 50 to 100; a score above 80 is most likely real

Predicted targets, score 80 to 90 (59):
- GNAQ (G protein subunit alpha q)
- ERC1 (ELKS/RAB6-interacting/CAST family member 1)
- USP6 (ubiquitin specific peptidase 6)
- SCUBE1 (signal peptide, CUB domain and EGF like domain containing 1)
- GLI2 (GLI family zinc finger 2)
- ESRP2 (epithelial splicing regulatory protein 2)
- PABIR2 (family with sequence similarity 122A)
- PLA2G7 (phospholipase A2 group VII)
- C1QTNF3 (C1q and TNF related 3)
- NECTIN3 (nectin cell adhesion molecule 3)
- SSFA2 (sperm specific antigen 2)
- LEF1 (lymphoid enhancer binding factor 1)
- RNF146 (ring finger protein 146)
- SP3 (Sp3 transcription factor)
- KATNBL1 (katanin regulatory subunit B1 like 1)
- ARFGEF2 (ADP ribosylation factor guanine nucleotide exchange factor 2)
- TRERF1 (transcriptional regulating factor 1)
- SYTL3 (synaptotagmin like 3)
- RCN1 (reticulocalbin 1)
- BTBD19 (BTB domain containing 19)
- GRPEL1 (GrpE like 1, mitochondrial)
- ANKMY2 (ankyrin repeat and MYND domain containing 2)
- RAB4A (RAB4A, member RAS oncogene family)
- KANK1 (KN motif and ankyrin repeat domains 1)
- FHL5 (four and a half LIM domains 5)
- TBC1D12 (TBC1 domain family member 12)
- PLEKHO2 (pleckstrin homology domain containing O2)
- GREM1 (gremlin 1, DAN family BMP antagonist)
- ARHGEF3 (Rho guanine nucleotide exchange factor 3)
- INPP5F (inositol polyphosphate-5-phosphatase F)
- NSUN3 (NOP2/Sun RNA methyltransferase family member 3)
- ENC1 (ectodermal-neural cortex 1)
- EIF2S2 (eukaryotic translation initiation factor 2 subunit beta)
- HGF (hepatocyte growth factor)
- SPON2 (spondin 2)
- NIPAL2 (NIPA like domain containing 2)
- CIMIP1 (ciliary microtubule inner protein 1)
- LOC100857659 (keratin, type I cytoskeletal 42-like)
- BCLAF3 (BCLAF1 and THRAP3 family member 3)
- SPHKAP (SPHK1 interactor, AKAP domain containing)
- CBR3 (carbonyl reductase 3)
- TMEM26 (transmembrane protein 26)
- ANKRD40 (ankyrin repeat domain 40)
- GABPB1 (GA binding protein transcription factor beta subunit 1)
- RDH10 (retinol dehydrogenase 10 (all-trans))
- LMO2 (LIM domain only 2)
- PARG (poly(ADP-ribose) glycohydrolase)
- FAM171A1 (family with sequence similarity 171, member A1)
- NR2C2 (nuclear receptor subfamily 2 group C member 2)
- HPGD (hydroxyprostaglandin dehydrogenase 15-(NAD))
- RGNL (regucalcin like)
- EFHC2 (EF-hand domain containing 2)
- POGLUT1 (protein O-glucosyltransferase 1)
- DMD (dystrophin)
- HOXA9 (homeobox A9)
- CYLD (CYLD lysine 63 deubiquitinase)
- RNF128 (ring finger protein 128, E3 ubiquitin protein ligase)
- IQGAP1 (IQ motif containing GTPase activating protein 1)
- CEP55 (centrosomal protein 55)

Predicted targets, score 90 to 100 (23):
- LOC769554 (solute carrier family 2, facilitated glucose transporter member 11-like)
- SLC10A2 (solute carrier family 10 member 2)
- FARSB (phenylalanyl-tRNA synthetase beta subunit)
- LOC418414 (uncharacterized LOC418414)
- FXR1 (FMR1 autosomal homolog 1)
- ARID4A (AT-rich interaction domain 4A)
- G3BP2 (G3BP stress granule assembly factor 2)
- CDYL (chromodomain Y-like)
- SLC30A7 (solute carrier family 30 member 7)
- UGDH (UDP-glucose 6-dehydrogenase)
- LCT (lactase)
- CAPN3 (calpain 3)
- PLPP1 (phospholipid phosphatase 1)
- ZCCHC11 (zinc finger CCHC-type containing 11)
- SLC16A6 (solute carrier family 16 member 6)
- LOC423119 (fatty acid desaturase 1-like)
- RCBTB1 (RCC1 and BTB domain containing protein 1)
- LIG4 (DNA ligase 4)
- KRT75L4 (keratin, type II cytoskeletal 75-like 4)
- STX2 (syntaxin 2)
- FBXO8 (F-box protein 8)
- NDUFS4 (NADH:ubiquinone oxidoreductase subunit S4)
- ZNF148 (zinc finger protein 148)

Transcript models since retired from RefSeq, score 80 or more (37):
- XM_004934497
- XM_004934499
- XM_004937931
- XM_004946741
- XM_015273410
- XM_015275154
- XM_015275156
- XM_015276239
- XM_015276336
- XM_015276341
- XM_015280065
- XM_015280066
- XM_015281763
- XM_015281992
- XM_015281993
- XM_015282980
- XM_015284444
- XM_015284535
- XM_015286512
- XM_015286513
- XM_015286755
- XM_015286758
- XM_015286786
- XM_015286793
- XM_015286800
- XM_015287075
- XM_015287076
- XM_015287341
- XM_015289726
- XM_015289967
- XM_015291290
- XM_015292274
- XM_015294862
- XM_015294863
- XM_015296879
- XM_415687
- XM_417330
